Transcription factor: IKZF5 (IKAROS family zinc finger 5)
Species: Homo sapiens
Database: ChEA3 tissue library, brain
Content: genes co-expressed with the factor in samples of this tissue

Co-expressed genes (300):
RTN3, AMER2, LANCL1, TSPYL1, DNM3, CLVS2, RAB6A, ATP1B1, PRKACB, SPOCK1, YWHAG, RUFY3, PPP3R1, MBNL2, CLDND1, NAPB, SNAP91, NR1D2, PLCXD3, SNAP25, PPM1A, VWC2, SYT11, SH3GL2, PREPL,
LRRTM2, ENO2, KLF9, CADM2, GABRG2, TSPAN5, SERINC1, CPEB3, UBL3, IDS, EDIL3, MTURN, RAP2A, EPS15, USP32P2, NSF, KCND3, CORO2B, CALN1, CDC42SE2, GPM6B, PSD3, CLCN4, GAS7, ADAM22,
DNAJC6, MFSD6, RTN4, NIPAL3, SORBS1, WSCD2, MARF1, SCD5, YPEL2, OGA, RNF11, ANKH, SPOCK3, AGAP2, NRCAM, MICU3, UGT8, NPTX1, NDRG4, KIAA0513, RTN1, NTM, ATP6V1G2, LAMP2, CBX7,
CDS2, GRAMD1B, CHN2, ATP9A, ZNF365, SLC12A5, IGIP, TLCD4, DIRAS2, PRNP, SPOCK2, KCND2, RAB30, STXBP1, HTR5A, CAMKK2, ABLIM1, PLEKHB2, STX1B, TRIM23, PPM1H, TRIM2, KIF5A, SLC24A2, PNMA2,
GABBR1, PRUNE2, CPEB4, PLP1, NECAP1, KAT2B, MEF2D, GNAO1, OGFRL1, DNAJA4, PPP2R2C, SLC6A1, KCNK1, GLS, HLF, MT-ND2, MTUS1, TMEM144, REPS2, YPEL5, DIP2B, ATP6V0A1, GPR158, CHGB, ETV1,
CPLX2, NFIX, RCAN2, NPTN, ATP1B2, ITM2B, EIF4A2, SPTB, AKAP11, ZBTB18, DTNA, MAP4, ATP2B2, CCDC88B, ATP6V1B2, ERMN, BTBD3, BMPR2, NCOA7, TPPP, ATP6V1A, PJA2, PPP1R16B, FRRS1L, DYNLT3,
MYRIP, ST8SIA5, SYNGR1, CDKN1B, CDC50A, KCNJ10, OPCML, NAP1L2, SEZ6L, JADE2, ATP2A2, CPE, GRIN2C, PPP3CB, TUBB4A, UHMK1, GPR12, NDFIP1, SEPTIN7, RNF103, RNF112, KCNJ9, PPP2CB, PPFIA4, HID1,
TEF, TIAM1, IQSEC3, COBL, PIK3CB, FGF1, EFR3A, PTK2B, NAP1L3, GRM4, PLCL1, PIP4K2A, FAIM2, PHYHIPL, SECISBP2L, DNAJB14, TOM1L2, ZBTB4, SLC7A14, EPDR1, PRKAR1A, FAM171B, SEPTIN8, KCNC3, ATP1A3,
IPCEF1, ATP1A1, CLASP2, DGKG, GATM, ARFGEF3, C11orf87, CNTN1, TMEM151B, SIRPA, NMNAT2, SCAMP5, GABRA6, LONRF2, ERMP1, FAM131B, DPYSL2, ZDHHC17, KCNA2, TMCC2, MAPRE2, C3orf18, ELOVL7, PNMA8A, MT-ND4,
SCN2B, RASGRP1, GOLGA7B, LSAMP, TGOLN2, TPCN1, PLEKHA1, SCHIP1, FHIP2A, GABARAPL1, SFXN3, DLGAP1, SCN4B, SHTN1, REXO1L6P, ABTB1, IDH3A, RASGRF1, THRA, GRM1, TLE2, JPH4, ZNF25, BRAF, CNTNAP1,
ALDOC, RGS7BP, RHOB, ABCA2, ATP2B3, HR, DYNC1LI2, NCDN, CCSAP, PHYHIP, SLC25A27, TPD52, SYNPR, KIF3C, SEMA3G, NXPH3, SORL1, MARCHF6, EZH1, GPD1L, CKMT1B, OPALIN, RETREG1, CPEB2, MATR3,
PRKCE, SGIP1, DNAJB2, GABRA1, RAPGEF5, RAP1GAP2, HPCAL4, MAPK8IP3, ATP6V1C1, RAB37, KCNA1, DENND5A, PDE1A, ATP1A2, ITPR1, MCF2L, SLC6A17, TMEM178A, MXI1, TRAK2, NCS1, SORT1, PAIP2B, MAGEE1, PCDH10
